Organism: Homo sapiens
Source: Enrichr library Azimuth 2023
Set type: marker genes of a cell type
Resource: https://azimuth.hubmapconsortium.org/

Genes (9):
ADCYAP1, C12orf75, DLK1, G6PC2, GSN, HADH, INS, INS-IGF2, NPTX2

Gene list: Pancreas-L1-beta Islet Cell
